Set: Orofaciodigital syndrome 8
Species: Homo sapiens
Database: Enrichr library Rare Diseases AutoRIF Gene Lists
Set type: genes associated with a disease
Resource: https://amp.pharm.mssm.edu/geneshot/

Genes (15):
C2, C2CD3, CLPS, COIL, CPLANE1, FGF8, FRY, FUZ, GAL, GLI1, OFD1, PKD2, PKHD1, SELL, TCTN1
